GO term: mast cell activation
Species: Bos taurus
Database: Gene Ontology annotations
Description: The change in morphology and behavior of a mast cell resulting from exposure to a cytokine, chemokine, soluble factor, or to (at least in mammals) an antigen which the mast cell has specifically bound via IgE bound to Fc-epsilonRI receptors.
Identifier: GO:0045576
Parent terms: is a myeloid leukocyte activation
Child terms with annotated genes: mast cell activation involved in immune response (12)
Aspect: biological process
Evidence codes: IEA electronic annotation; ISS sequence or structural similarity

Genes annotated directly (2):
- CHGA (chromogranin A): involved in, IEA; ISS
- RHOH (ras homolog family member H): involved in, IEA

Further genes annotated to more specific terms (11):
CLNK, GNAI1, GNAQ, GPR15LG, GRP, KIT, NR4A3, RAB44, S100A12, S100A13, SCN11A
